Organism: Mus musculus
Source: miEAA, GO Annotations indirect mature

microRNAs (6):
- mmu-miR-466f-3p
- mmu-miR-466m-3p
- mmu-miR-466o-3p
- mmu-miR-466q
- mmu-miR-467f
- mmu-miR-669c-3p

microRNA set: 'de novo' NAD biosynthetic process from tryptophan (GO:0034354)
